Organism: Mus musculus
Source: miEAA, miRTarBase mature

microRNAs (8):
mmu-miR-10a-5p mmu-miR-10b-5p mmu-miR-339-5p mmu-miR-431-5p mmu-miR-665-3p mmu-miR-669e-5p mmu-miR-694 mmu-miR-706

microRNA set: Timmdc1
